GO term: regulation of extrathymic T cell differentiation
Species: Macaca mulatta
Database: Gene Ontology annotations
Description: Any process that modulates the frequency, rate or extent of extrathymic T cell differentiation.
Identifier: GO:0033082
Parent terms: is a regulation of T cell differentiation
Regulates: regulates extrathymic T cell differentiation
Aspect: biological process
Evidence codes: IEA electronic annotation

Genes annotated directly (1):
- PRDM1 (PR/SET domain 1): involved in, IEA
